Organism: Gallus gallus
Source: miEAA, miRBase Seed family mature

microRNAs (1):
gga-miR-132b-5p

microRNA set: CCAUGGC
